Gene list: ACAD10
Species: Homo sapiens
Database: Harmonizome dataset Pathway Commons Protein-Protein Interactions
Description: acyl-CoA dehydrogenase family, member 10. This gene encodes a member of the acyl-CoA dehydrogenase family of enzymes (ACADs), which participate in the beta-oxidation of fatty acids in mitochondria. The encoded enzyme contains a hydrolase domain at the N-terminal portion, a serine/threonine protein kinase catlytic domain in the central region, and a conserved ACAD domain at the C-terminus. Several alternatively spliced transcript variants of this gene have been described, but the full-length nature of some of these variants has not been determined. [provided by RefSeq, Nov 2008] (NCBI Entrez Gene Database, 80724)
Link: http://www.ncbi.nlm.nih.gov/gene/80724
Set type: interacting protein
Association: protein-protein associations from low-throughput or high-throughput protein-protein interaction data
Measurement: association by data aggregation

Genes (2):
- APP (amyloid beta precursor protein)
- UBC (ubiquitin C)
